GO term: positive regulation of cell growth involved in cardiac muscle cell development
Species: Canis lupus familiaris
Database: Gene Ontology annotations
Description: Any process that increases the rate, frequency, or extent of the growth of a cardiac muscle cell, where growth contributes to the progression of the cell over time from its initial formation to its mature state.
Identifier: GO:0061051
Parent terms: is a positive regulation of cardiac muscle hypertrophy; is a positive regulation of cell growth; is a positive regulation of striated muscle cell differentiation; is a positive regulation of cardiac muscle tissue growth; is a regulation of cell growth involved in cardiac muscle cell development
Regulates: positively regulates cell growth involved in cardiac muscle cell development
Aspect: biological process
Evidence codes: IEA electronic annotation

Genes annotated directly (1):
- EDN1 (endothelin 1): involved in, IEA
